Organism: Bos taurus
Source: Gene Ontology annotations
Aspect: biological process
Evidence codes: IBA biological aspect of ancestor; IEA electronic annotation; ISS sequence or structural similarity

Genes annotated directly (3):
- CX3CR1 (C-X3-C motif chemokine receptor 1): involved in, ISS; IEA
- GRN (granulin precursor): involved in, IEA
- TYROBP (transmembrane immune signaling adaptor TYROBP): involved in, IBA

GO term: microglial cell activation involved in immune response
The change in morphology and behavior of a microglial cell resulting from exposure to a cytokine, chemokine, cellular ligand, or soluble factor, leading to the initiation or perpetuation of an immune response.
Identifier: GO:0002282
Parent terms: is a microglial cell activation; is a macrophage activation involved in immune response
